AB81 (BRCA1)
Homo sapiens, Harmonizome dataset NURSA Protein Complexes

Set type: protein complex
Association: protein-protein complex associations by identification of protein in complex recovered using IP-MS
Measurement: protein complex by immuno-precipitation followed by mass spectrometry

Genes (454):
IGF2BP1, ATP5F1C, CSTA, ARHGEF2, CKAP4, POLD1, EMD, GTF3C1, RRP1B, HSPA6, SYNCRIP, TUBB, KHDRBS1, HNRNPC, LTF, PSPC1, ATP5F1A, EEF1A2, CPS1, PLEC, DDX52, RFXAP, ILF2, DDX50, CSE1L,
DSG1, SAFB, RPS3A, BRCA2, EFCAB14, TRIM32, FLG, ZNF148, SLC25A5, UBQLN1, FUBP1, RIF1, PKM, SUPT16H, MYH7, CCT8, CEBPZ, MAP7, TMPO, EIF4A2, TOP2B, TOPBP1, SNRPE, DEK, URI1,
EXOSC10, SLC25A3, COPA, PRH2, RRM2, HNRNPL, CRBN, LOC100134240, NUCLEOLIN, RPL18, RPRD2, LDHB, PDIA6, POLR1C, ARID3A, YWHAG, CLTCL1, DDX3Y, TPR, SNRPD3, DHX15, PDIA4, DIDO1, SNRNP200, MYH9,
SET, SEPTIN8, SRSF7, ICE1, PRDX6, HRNR, FMN1, NPM1, RPN1, RBMX, COPG2, HIP1, PDHB, EDC4, MDC1, ATM, COIL, TUBB2A, TBC1D5, TJP2, HNRNPH1, ALDOA, RFXANK, PDXDC1, EEF1D,
CLIC1, TOP1MT, SMARCA1, MYL3, GAPDH, HSPA2, RPL23A, H2AC8, TPI1, PNN, NOP56, CAPZB, HSPB1, HADHA, ADAR, GCN1, SFPQ, CLTC, MRE11, XRCC5, SRP14, TFEB, HDAC1, C4B, TUBA3E,
HNRNPA1, TOX4, DHX9, RPS4X, TARDBP, GTF3C5, RPLP2, MAD1L1, RPL19, RPL8, PHF8, FLNA, SND1, RFX5, RBBP7, DNAJA3, DDX3X, GANAB, TRIM21, DDX23, HNRNPF, NUDC, CDC5L, PRDX2, PCMTD1,
U2AF1, AKAP8L, DSP, RPL22, CTNND1, TSC2, BAG2, RPL7, TFAP4, HNRNPD, INTS1, RPL11, DDX21, FBL, KIF2C, ANXA2, LMNA, SMARCA4, NUP160, SRSF1, RUVBL2, RBM25, SLTM, MYL6, RAB10,
DDB1, PFKP, ACTG2, GOLGA4, RFC5, SRSF9, ACTG1, TUBA1B, PARP1, BRCA1, CCBE1, DYNC1H1, MORF4L1, UBTF, EFTUD2, RANBP2, EIF4A1, TOP2A, RRBP1, GPI, MAP4, PEBP1, PALB2, SF3B2, FNBP4,
EPRS1, COPZ1, TP53BP1, NOL8, ZNF451, RAN, RPL31, RPS27A, RPLP1, TKT, GTF2I, SRRM2, ARCN1, RPS8, KIFC1, RPS25, RFC2, ANXA5, SRSF3, RPS14, PCBP2, PPP1R10, MSH2, HNRNPAB, USP39,
DECR1, SF3B3, HNRNPK, IQGAP1, VIM, DVL3, H1-3, RPL10, MSH6, NOP2, MCM3, RPL13, EWSR1, RAD51, NOP58, NOLC1, NFATC2IP, COPB2, BRIP1, SF3B1, HSP90AB1, SMC1A, CCAR2, H2BC21, EIF2S1,
SPTAN1, LDHA, NONO, PRRC2A, PRKDC, MTREX, NUP153, H1-1, EBNA1BP2, EIF4A3, CFL1, EEF2, AFDN, RFC4, HNRNPM, TUBA1C, ACTB, YWHAE, TANC1, RBBP8, HNRNPA0, APOD, HSPA8, RANGAP1, MATR3,
PDE8B, SNU13, GTF3C3, TUBB3, RFC3, CDK9, TAF15, ELAVL1, ANXA1, HNRNPH2, AZGP1, UPRT, HSPA1A, DDX5, ZBTB37, LCN1, LRRC59, MTDH, MOB1A, CST4, NOL6, RPS3, HNRNPA3, SAR1B, CCT2,
XRCC6, PDCD10, PPFIBP2, PDCD11, SHMT1, DVL2, HSPD1, TRIM28, YWHAB, PGAM5, DDX39A, NMNAT1, RBM28, PPIB, RCN1, MCM7, DLAT, PGK1, RPL4, RPS18, RPLP0, RPS13, POLR1E, POLR1B, CLASP1,
RFC1, CPSF6, CCT6A, PUM1, RPL7A, FLNB, MYBBP1A, WRNIP1, ASPH, HSPA4, H2BC10, SMR3B, SF3A1, API5, BARD1, NUMA1, HSPA1B, PRDX1, CNOT9, VCP, RPS16, ALYREF, TUBA4A, SMC3, SEPTIN7,
PRPF19, TFG, BCLAF1, FUS, STRN3, HLTF, RPS6, LMNB1, HSPA5, COPE, RASGRF1, EEF1G, TCOF1, HSP90AA1, CCT3, BAG6, COPB1, CLASP2, PPP2CA, BRCC3, GTF3C2, PRPF8, LDLR, PRPF6, DCD,
SART1, DNAH7, ANLN, UIMC1, RACGAP1, AHNAK, SPTBN1, HNRNPR, MED13L, RBM39, UBA1, PCMTD2, ACTL6A, KIF5C, CSRP1, PPP1CC, TUBB4B, WDR5, RAD21, TOP1, SMARCA5, ACTN4, SSR4, POLR1A, SEPTIN9,
RCOR1, MLH1, ACTC1, PUF60, PCBP1, ENO1, TRIP13, TBC1D20, MTCL1, MKI67, TUBB6, EEF1A1, HCFC1, NBN, BABAM1, RAD50, COPG1, MAGED2, SLC25A4, NAT10, NDRG1, KIF23, PHGDH, ABRAXAS1, RPL14,
SMARCE1, SEPTIN2, RBMXL1, BABAM2, DDX17, HNRNPA2B1, RPL10A, RUVBL1, FASN, GOLGA3, KPNB1, HSF1, ATAD3B, SLC25A6, HSP90B1, SMARCC2, NHP2, H4C16, IMMT, HNRNPU, PDIA3, FIP1L1, JUP, HSPA9, RPS4Y1,
HSPA1L, PTBP1, PBRM1, YWHAZ
